Organism: Homo sapiens
Source: CellMarker 2.0
Tissue: Lymphoid tissue
Condition: B cell type MALT lymphoma

Marker genes (3):
- CD3: experiment (PMID 11842977)
- CD4 (CD4 molecule): experiment (PMID 11842977)
- CD8A (CD8 subunit alpha): reported as CD8; experiment (PMID 11842977)

Cell type: T cell, Lymphoid tissue, B cell type MALT lymphoma
Cell Ontology: CL:0000084
Papers: T and B cell repertoire in gastric lymph follicles in children with Helicobacter pylori infection. Pediatric pathology & molecular medicine 2002 (PMID 11842977)
